# flecainide

Organism: Homo sapiens
Source: DrugCentral

Targets (6):
- KCNH2 (potassium voltage-gated channel subfamily H member 2): pIC50 5.41; ion channel
- SCN5A (sodium voltage-gated channel alpha subunit 5): blocker; mechanism of action; pIC50 5.19; ion channel
- KCNA5 (potassium voltage-gated channel subfamily A member 5): blocker; pKd 4; ion channel
- HCN4 (hyperpolarization activated cyclic nucleotide gated potassium channel 4): pIC50 2.77; ion channel
- SCN4A (sodium voltage-gated channel alpha subunit 4): pKi 4.745; ion channel
- KCNA7 (potassium voltage-gated channel subfamily A member 7): blocker; pKd 5.1; ion channel
